Organism: Homo sapiens
Source: Enrichr library DSigDB
Set type: genes related to a drug: targets, kinase assay hits, perturbation signatures and literature links
Resource: http://tanlab.ucdenver.edu/DSigDB/DSigDBv1.0/

Genes (12):
AHR, ALDH1A1, CYP1A1, CYP1A2, CYP3A4, IFNG, IL4, NR1I2, PDCD4, TNFAIP3, TPD52, TSHR

Gene list: PIPERONYL BUTOXIDE CTD 00006567
